extracellular transport
Bos taurus, Gene Ontology annotations

The transport of substances that occurs outside cells.

Identifier: GO:0006858
Parent terms: is a transport
Child terms with annotated genes: epithelial cilium movement involved in extracellular fluid movement (9)
Aspect: biological process
Evidence codes: IEA electronic annotation

Genes annotated directly (2):
- ARRDC1 (arrestin domain containing 1): involved in, IEA
- LOC786363 (tumor susceptibility gene 101 protein): involved in, IEA

Further genes annotated to more specific terms (9):
ODAD4, ADCY10, CCDC39, AQP4, CCDC40, DNAAF11, DNAAF19, DNAAF2, SPAG17
